# MYF6 (myogenic factor 6)

Organism: Homo sapiens
Source: ChEA3 tissue library, pancreas
Content: genes co-expressed with the factor in samples of this tissue

Co-expressed genes (300):
SPATA8, MTND6P9, MTND1P28, OR2W1, RP11-68D16.1, CTD-2037K23.1, TRBV25OR9-2, OR9K1P, AP000648.6, MTND5P5, NMTRQ-TTG12-1, MTND5P20, H3P26, RP11-708H21.1, RP11-11A5.1, KATNBL1P2, RP11-265D20.1, CTD-2579N5.4, RP11-85L21.5, ELOBP3, RP11-69L16.6, RP11-403D15.1, COX6CP11, MTND6P2, XAGE1A,
SQSTM1P1, AC099799.1, RP1-57E3.1, AC023449.2, CT45A8, SLC25A1P1, RP11-790I12.3, RP11-224O19.5, MRPS36P4, RP11-90P16.1, AC074290.1, PEBP1P3, PRDX2P1, RP11-393K19.1, RP13-644M16.3, RP11-313H3.1, RP11-108M11.3, RP11-317B17.3, NDUFB2P1, TRBV24OR9-2, RP5-1115A15.2, CTA-331F8.1, RP4-743O11.1, AC013268.4, MTCO3P20,
PABPC1P5, CALM1P1, SAMM50P1, BCRP6, RANBP3L, THAP5P1, RP11-386I14.2, LL22NC03-30E12.10, COQ10BP2, SRSF10P1, AP004289.1, EGFL6, RP11-1148O4.1, WDR82P2, CTSLP1, UBE2V1P2, RP11-167P22.4, RP3-363L9.1, TBCAP2, TLX3, MTND6P24, H1-1, MRPL40P1, RP1-161N10.1, FNDC8,
SHD, RPL37P15, RP11-373N24.2, MTND6P15, XAGE1B, MTND2P21, AC005189.6, RP11-736N17.9, LSM3P5, RP11-585F1.8, REM1, SVOPL, CTD-2566J3.2, RPL7L1P11, SEPTIN14P12, AC009303.3, FMO6P, HHEX, RPL39P26, RP4-620E11.4, RNASE9, AC002553.4, RP11-529G21.3, RP11-122L4.2, MTND2P17,
NANOGP8, KRTAP5-10, AIMP1P1, ABCC6P1, RP11-804F13.2, H2AC10P, RP11-312J18.7, AL662852.1, AL929561.1, BX248413.1, CR388407.1, CR547123.1, CR933783.1, RP1-300I2.2, RP11-731D1.1, MTND2P23, RP1-138B7.4, RP11-123C5.5, FRG2KP, RP11-10I6.2, AC090774.2, CRYBA1, RPS26P34, OR51G2, RP11-441M10.1,
MTND2P26, C8orf34, AC018865.11, AC114783.1, CCDC160, RP11-144C15.2, GMCL2, TMEM202, MACROH2A2, AC008171.1, CTD-2017C7.3, AC006994.1, HTR5BP, CDC42P3, GPC3, RP11-57B24.1, SULT1E1, KARS1P2, TEX55, VN1R81P, A4GNT, WFIKKN1, RCN2, RP11-656G20.1, AL133244.1,
TSPAN6, RP11-51L5.5, HMGN2P19, ANXA13, H2AB3, SLC7A10, RP11-568A7.1, AMHR2, AC012501.3, RP11-481N16.1, AC005351.1, TNPO1P1, APOA1, AC009133.22, QPRT, ADGRG7, AMBP, FAM187B, RP5-1142J19.2, RP11-1396O13.1, RP11-457M11.6, VN1R48P, MCRIP2P1, CTC-461H2.2, MLLT11,
MFAP2, RP11-91P24.1, TIMM8BP2, RP4-654C18.1, CENPV, ZIC3, RAB6D, RPS15AP16, F2, RPSAP44, SPMIP5, FAM187B2P, TAFA3, RP11-10L12.1, AGTR1, CA7, RPA4, AC094019.4, CT45A11P, TTC6, RP11-419L20.2, RP11-1252D15.1, RP11-261B23.2, CDX2, RP11-1198D22.1,
ENPP7P6, SNRPCP6, RP13-128O4.3, GSTA8P, TAF9P3, DAP3P1, RAB5CP1, RP11-397E7.4, ARSL, RP11-746M1.2, CYCSP52, SLC39A2, CD24, AC096921.2, CLRN1, LHFPL3, FCER1A, MTNR1A, OR2A1, RP11-801G16.2, RWDD4P1, AC093162.3, AL121578.7, IFT81, ANKRD31,
UGT3A1, WEE2, MYH2, NREP, RP11-244E17.1, RP3-520B18.1, FDPSP4, RPL7AP34, SLC2A8, RP11-23J9.6, RP11-350D17.3, TAS2R12P, UGT3A2, PFN1P12, VRTN, ETF1P1, NR2E3, C1orf185, ALX1, KRTAP5-7, AC073415.2, AC112229.6, TRBJ2-5, ATP5MFP1, TEAD2,
TMEM98, PDE9A, OTX2, ZNF649, SLITRK3, RBM43P1, RPL35P6, KCNN2, GPR160, RP11-303G3.6, SLC16A10, TAS2R20, ISX, NF1P7, VN1R85P, CTD-2224J9.8, COL26A1, CSRP2, NXPH2, VTN, TYRO3, TMEM82, PAH, RP11-802O23.4, CKB,
AC073135.8, CICP6, RP11-255A11.4, GAL3ST3, NRAP, CCDC8, RP11-504G3.4, ID3, RP11-903H12.5, ZNF670, PTPN5, RNASEH1P1, ACOX2, HSPA8P16, RP11-807H22.6, FRAT1, TCEAL9, GUCA1A, IDH2, ID2, EPHA6, PCDHA11, MID1IP1, TUBB8B, OR52B6
